# aplastic anemia

Organism: Rattus norvegicus
Source: Alliance of Genome Resources disease annotations
Evidence codes: IEA electronic annotation; IMP mutant phenotype

A normocytic anemia that is characterized by a deficiency of red blood cells, white blood cells and platelets produced by bone marrow.

Associated genes (25):
- Gstm2 (glutathione S-transferase mu 2): implicated via orthology, IEA based on GSTM1 (Hsa)
- Gstt1 (glutathione S-transferase theta 1): implicated via orthology, IEA based on GSTT1 (Hsa)
- Cd86 (CD86 molecule): marker via orthology, IEA based on CD86 (Hsa)
- Tgfb1 (transforming growth factor, beta 1): implicated via orthology, IEA based on TGFB1 (Hsa) | marker via orthology, IEA based on TGFB1 (Hsa)
- Cd40lg (CD40 ligand): marker via orthology, IEA based on CD40LG (Hsa)
- RT1-Ba (RT1 class II, locus Ba): implicated via orthology, IEA based on HLA-DQA1 (Hsa)
- Gfi1b (growth factor independent 1B transcriptional repressor): marker via orthology, IEA based on GFI1B (Hsa)
- Anapc2 (anaphase promoting complex subunit 2): marker via orthology, IEA based on ANAPC2 (Hsa)
- Gata2 (GATA binding protein 2): marker via orthology, IEA based on GATA2 (Hsa)
- Kit (KIT proto-oncogene receptor tyrosine kinase): implicated, IMP PMID:7694680; IMP (Kit<Ws>) PMID:7694680
- Nbn (nibrin): implicated via orthology, IEA based on NBN (Hsa)
- RT1-Bb (RT1 class II, locus Bb): implicated via orthology, IEA based on HLA-DQB1 (Hsa)
- Thpol1 (thrombopoietin like 1): implicated via orthology, IEA based on THPO (Hsa)
- Fas (Fas cell surface death receptor): marker via orthology, IEA based on FAS (Hsa)
- Ephx1 (epoxide hydrolase 1): implicated via orthology, IEA based on EPHX1 (Hsa)
- Gstm1 (glutathione S-transferase mu 1): implicated via orthology, IEA based on GSTM1 (Hsa)
- Tert (telomerase reverse transcriptase): marker via orthology, IEA based on TERT (Hsa)
- Tnf (tumor necrosis factor): implicated via orthology, IEA based on TNF (Hsa)
- Dkc1 (dyskerin pseudouridine synthase 1): implicated via orthology, IEA based on DKC1 (Hsa)
- Prf1 (perforin 1): implicated via orthology, IEA based on PRF1 (Hsa)
- Flt3lg (Fms related receptor tyrosine kinase 3 ligand): marker via orthology, IEA based on FLT3LG (Hsa)
- Sbds (Sbds, ribosome maturation factor): implicated via orthology, IEA based on SBDS (Hsa)
- Ifng (interferon gamma): implicated via orthology, IEA based on IFNG (Hsa); IEA based on IFNG (Hsa), Ifng (Mmu)
- Rasa3 (RAS p21 protein activator 3): implicated via orthology, IEA based on Rasa3 (Mmu)
- RT1-B (RT1 class II, locus B): implicated via orthology, IEA based on HLA-DQB1 (Hsa)

Further genes annotated to more specific terms (133):
Rps15a-ps3 Ifih1 Rpl26-ps1 Rpl26 Rpl35a Rps26-ps12 Rps28 Calr Rpl35l1 Fancc Rps20 Rps15a-ps9 Fanci Rps17l2 Usp1 Rps15al4 Brca2 RT1-Db1 Rps19l3 Slc25a38 Rad51c Fancf LOC120103001 Rps17l4 Rps7
Palb2 Slx4 Rps29-ps16 Rps26-ps4 Rad51 Mad2l2 Rpl8-ps7 Rps24 Rpl35a-ps8 Fancd2 Rps20-ps10 Rps19l1 Rps20l2 Rps29-ps17 Rpsa-ps4 Rpl11 Yars2 Xrcc2 Rpl35-ps8 Hamp Hscb Heatr3 Rpl35al8 Flvcr1 Rig1
Rps20-ps12 Rps19 Rps27l3 Rps20l4 Rps26l5 Rps10l1 Rpl35al7 Rpl8l1 Rps26-ps13 Fancl LOC108352688 Rpl15 Rpl35a-ps6 Rps20-ps11 Rps24l7 Rpl5 Fan1 Rps15al7 Klf1 Rps10 Gh1 RT1-Db2 Rpl35al6 Rps10-ps21 Fanca
Ube2t Rfwd3 Abcb7 LOC100361180 Fance Ercc4l1 Rpl11-ps10 Pus1 Trnt1 Fancm Hspa9 LOC120095010 Rps26-ps11 Alas2 Rpl8 Il10 Rps20l5 Brca1 Glrx5 LOC100909911 LOC100362366 Ercc4 Fancg Fancb Rps7-ps23
Rps17l1 Rps24l3 Rps20l1 Rpsa Rps15a Rps28-ps3 Rps26 Brip1 Tsr2 Rpl35al3 Rpl27 Rps17-ps14 Epo Rpl18 Rps29 Rpl35al5 Rpl35 Dhx58 Rps28-ps4 LOC100365810 Faap100 Rps28-ps5 Rps27 Rps26l1 Rps29-ps15
LOC108348601 Rps26l4 Rps20l3 Rps15al2 LOC100911093 Rps24-ps17 Rps17 Lars2

Identifier: DOID:12449
Synonyms: aplastic anemias; hypoplastic anemia; hypoplastic anemias
Parent terms: is a normocytic anemia; is a Bone Marrow Failure Disorders
Child terms with annotated genes: congenital hypoplastic anemia (130); sideroblastic anemia (12)
